Organism: Canis lupus familiaris
Source: Gene Ontology annotations
Aspect: biological process
Evidence codes: IEA electronic annotation

Genes annotated directly (1):
- TBX2 (T-box transcription factor 2): involved in, IEA

GO term: mesenchymal cell proliferation involved in lung development
The multiplication or reproduction of cells, resulting in the expansion of a mesenchymal cell population that contributes to the progression of the lung over time. A mesenchymal cell is a cell that normally gives rise to other cells that are organized as three-dimensional masses, rather than sheets.
Identifier: GO:0060916
Parent terms: is a mesenchymal cell proliferation; part of lung development
